microRNA set: carbon dioxide transmembrane transport (GO:0035378)
Species: Homo sapiens
Database: miEAA, GO Annotations indirect mature

microRNAs (1):
hsa-miR-320a-3p
